GO term: lipoate biosynthetic process
Species: Pseudomonas aeruginosa PAO1
Database: Gene Ontology annotations
Description: The chemical reactions and pathways resulting in the formation of lipoate, 1,2-dithiolane-3-pentanoate, the anion derived from lipoic acid.
Identifier: GO:0009107
Synonyms: lipoate anabolism; lipoate biosynthesis; lipoate formation; lipoate synthesis; lipoic acid anabolism; lipoic acid biosynthesis
Parent terms: is a fatty acid biosynthetic process; is a lipoate metabolic process; is a sulfur compound biosynthetic process
Aspect: biological process
Evidence codes: IBA biological aspect of ancestor; IEA electronic annotation

Genes annotated directly (2):
- PA4286 (hypothetical protein): involved in, IBA
- lipA (lactonizing lipase): involved in, IEA
